Organism: Homo sapiens
Source: miEAA, miRWalk GO mature

microRNAs (19):
- hsa-miR-100-5p
- hsa-miR-103a-3p
- hsa-miR-10a-5p
- hsa-miR-122-5p
- hsa-miR-124-3p
- hsa-miR-155-5p
- hsa-miR-17-5p
- hsa-miR-192-5p
- hsa-miR-199a-5p
- hsa-miR-200b-3p
- hsa-miR-200c-3p
- hsa-miR-215-5p
- hsa-miR-26b-5p
- hsa-miR-335-5p
- hsa-miR-34b-5p
- hsa-miR-34c-5p
- hsa-miR-375-3p
- hsa-miR-7-5p
- hsa-miR-93-5p

microRNA set: GO0006940 regulation of smooth muscle contraction
